microRNA set: lung development (GO:0030324)
Species: Rattus norvegicus
Database: miEAA, GO Annotations indirect mature

microRNAs (24):
rno-miR-103-3p, rno-miR-203a-3p, rno-miR-34a-5p, rno-miR-133b-3p, rno-miR-19b-3p, rno-miR-30c-5p, rno-miR-141-3p, rno-miR-133a-3p, rno-miR-450a-5p, rno-miR-34a-3p, rno-miR-320-3p, rno-miR-7b, rno-miR-182, rno-miR-7a-5p, rno-miR-150-5p, rno-miR-1-3p, rno-miR-214-3p, rno-miR-26b-5p, rno-miR-29b-3p, rno-miR-93-5p, rno-miR-200a-3p, rno-miR-206-3p, rno-miR-29a-3p, rno-miR-107-3p
